GO term: nuclear histone mRNA catabolic process
Species: Homo sapiens
Database: Gene Ontology annotations
Description: The chemical reactions and pathways resulting in the breakdown of histone messenger RNA (mRNA) within the nucleus.
Identifier: GO:0071045
Parent terms: is a histone mRNA catabolic process
Aspect: biological process
Evidence codes: IMP mutant phenotype; NAS non-traceable author statement

Genes annotated directly (12):
- SNRPF (small nuclear ribonucleoprotein polypeptide F): involved in, NAS PMID:15526162
- SNRPE (small nuclear ribonucleoprotein polypeptide E): involved in, NAS PMID:15526162
- LSM10 (LSM10, U7 small nuclear RNA associated): involved in, NAS PMID:15526162
- SNRPB (small nuclear ribonucleoprotein polypeptides B and B1): involved in, NAS PMID:15526162
- CPSF2 (cleavage and polyadenylation specific factor 2): involved in, NAS PMID:34230059
- SNRPG (small nuclear ribonucleoprotein polypeptide G): involved in, NAS PMID:15526162
- LSM11 (LSM11, U7 small nuclear RNA associated): involved in, NAS PMID:15526162
- CSTF2 (cleavage stimulation factor subunit 2): involved in, NAS PMID:34230059
- SYMPK (symplekin scaffold protein): involved in, NAS PMID:34230059
- CPSF3 (cleavage and polyadenylation specific factor 3): involved in, NAS PMID:34230059
- SNRPD3 (small nuclear ribonucleoprotein D3 polypeptide): involved in, NAS PMID:15526162
- SSB (small RNA binding exonuclease protection factor La): involved in, IMP PMID:9154801

Complexes and other annotated entities (2):
- Histone pre-RNA core cleavage complex: involved in, NAS PMID:34230059
- U7 small nuclear ribonucleoprotein complex: involved in, NAS PMID:15526162
